# Gm12407

Organism: Mus musculus
Source: miEAA, NPInter mature

microRNAs (49):
mmu-miR-103-3p, mmu-miR-107-3p, mmu-miR-10a-5p, mmu-miR-10b-5p, mmu-miR-130b-3p, mmu-miR-138-5p, mmu-miR-146a-5p, mmu-miR-146b-5p, mmu-miR-147-3p, mmu-miR-182-5p, mmu-miR-1907, mmu-miR-1962, mmu-miR-196a-5p, mmu-miR-196b-5p, mmu-miR-199a-5p, mmu-miR-199b-5p, mmu-miR-210-3p, mmu-miR-28a-5p, mmu-miR-296-5p, mmu-miR-29b-3p, mmu-miR-29c-3p, mmu-miR-301a-3p, mmu-miR-301b-3p, mmu-miR-30a-5p, mmu-miR-30b-5p,
mmu-miR-30c-5p, mmu-miR-30d-5p, mmu-miR-30e-5p, mmu-miR-324-5p, mmu-miR-338-3p, mmu-miR-377-3p, mmu-miR-384-3p, mmu-miR-423-3p, mmu-miR-452-3p, mmu-miR-485-5p, mmu-miR-491-5p, mmu-miR-493-3p, mmu-miR-6339, mmu-miR-6341, mmu-miR-6361, mmu-miR-6382, mmu-miR-6389, mmu-miR-6419, mmu-miR-665-3p, mmu-miR-6901-5p, mmu-miR-7003-5p, mmu-miR-708-5p, mmu-miR-721, mmu-miR-96-5p
